Gene set: Oxaloacetic acid
Species: Homo sapiens
Database: Harmonizome dataset MW Enzyme Metabolite Associations
Link: https://www.kegg.jp/entry/C00036
Set type: metabolite
Association: protein-metabolite associations from low-throughput or high-throughput metabolomics studies
Measurement: association by data aggregation

Genes (11):
ACLY, PCK2, DDO, MDH1, GOT2, GOT1, MDH2, PCK1, KRT17, IL4I1, CS
